immunodeficiency 80
Drosophila melanogaster, Alliance of Genome Resources disease annotations

A primary immunodeficiency disease that is characterized by variable manifestations and that has material basis in compound heterozygous mutation in the MCM10 gene on chromosome 10p13.

Identifier: DOID:0061051
Synonyms: IMD80; immunodeficiency 80 with or without cautosomal recessive inheritancediomyopathy; immunodeficiency-80 with or without congenital cardiomyopathy; MCM10 deficiency
Parent terms: is a autosomal recessive disease; is a primary immunodeficiency disease
Evidence codes: IEA electronic annotation

Associated genes (1):
- Mcm10 (Minichromosome maintenance 10): implicated via orthology, IEA based on MCM10 (Hsa)
